Gene set: Alzheimer disease type 3
Species: Homo sapiens
Database: Enrichr library Rare Diseases AutoRIF ARCHS4 Predictions
Set type: genes associated with a disease
Resource: https://amp.pharm.mssm.edu/geneshot/

Genes (200):
LTBP2 CLIP2 CDC50A ARHGEF17 ARHGAP35 SASH1 PYGB PTPRS PHLDB1 TMEM47 SH3BP4 BCAR1 AC090094.1 DCTN1 EFEMP2 CTIF RCN1 KIF1B CLIC4 LAMP1 PLCD3 STC2 DAG1 LOXL2 FSTL1
CLTC SDF4 ABL1 GPC1 HDLBP RAB11FIP5 TIMP2 CENPB DYNC1LI2 CLPTM1 GAS6 FRMD6 LAMB2 SHC1 FKBP10 RTN4 COL5A1 KIRREL1 FAM168A NDFIP1 SEPTIN11 DYNLL2 EHD2 SLC39A7 ITGB5
PTPN11 MRC2 DKK3 ATP2B4 GALNT2 CAVIN1 CANX MTSS2 CD248 COL1A1 TOM1L2 UBE2H DYNC1H1 AP2M1 GIPC1 RHBDF1 MYO1C GNG12 GNB1 FLNA DAB2IP YWHAG ZC3H7B COL12A1 SCAF1
COL1A2 ADAM9 CAPN2 FAM168B DDR1 PVR LAMC1 SPARC AFAP1 FKBP9 HEG1 DCLK2 AGRN SERPINH1 MICAL2 EVC LASP1 DOCK1 HTRA1 NCS1 CTNND1 AP2B1 MYOF MAP4K4 PLEKHG5
ARHGAP21 TPM4 QKI ITGB1 KIF13A CREB3L1 ATRN WLS ECE1 DST LRP1 TMEM63B CUEDC1 PCDHGB5 LMNA MMP14 ASPH TTYH3 VASN CEP170B NT5E CCND1 DCLK1 VIM SEMA3C
FAT1 COL6A1 NCKAP1 CRIM1 ACTN4 GPR107 MPRIP SELENON COL4A2 KCNMA1 TTYH1 NIBAN2 APLP2 CNOT12 PLXNA1 NEO1 PAFAH1B1 CD151 CDC42BPB COL16A1 NDST1 ADD1 TRAM2 CHPF ZCCHC24
SYDE1 CKAP4 ATP9A CTNNA1 PTN PTPRK SCARB2 DNAJB2 EXT2 SPTAN1 COL6A2 ARHGAP23 NFE2L1 PXDN ITGA3 SAMD4A TENM3 TRIO LTBP1 SEC61A1 PLXNB2 TEAD1 SCRN1 PRNP PKM
INF2 MEGF8 PTK7 THY1 OSMR ATN1 FN1 LPAR1 PARVA COL5A2 ATP2A2 THSD4 MXRA8 SORT1 SPTBN1 CHST3 NACC2 EXT1 TMEM184B PTPRF KIF1C SH3PXD2A SLC12A4 MAP4 ACTN1
